Relations of Homo sapiens LLGL1 in MSigDB transcription factor motif sets, through Pathway Commons

LLGL1 has its expression controlled by FOXO4; HNF4A; LEF1.